# B cell antigen processing and presentation

Organism: Homo sapiens
Source: Gene Ontology annotations
Aspect: biological process
Evidence codes: IDA direct assay

The process in which a B cell expresses antigen (peptide or lipid) on its cell surface in association with an MHC protein complex.

Genes annotated directly (2):
- FCER2 (Fc epsilon receptor II): involved in, IDA PMID:2167225
- IGHE (immunoglobulin heavy constant epsilon): involved in, IDA PMID:2167225

Identifier: GO:0002450
Synonyms: B lymphocyte antigen processing and presentation; B-cell antigen processing and presentation; B-lymphocyte antigen processing and presentation
Parent terms: is a antigen processing and presentation; part of B cell mediated immunity
